# mesangial cell development

Organism: Rattus norvegicus
Source: Gene Ontology annotations
Aspect: biological process
Evidence codes: ISO sequence orthology; ISS sequence or structural similarity

The process whose specific outcome is the progression of a mesangial cell in the kidney over time, from its formation to the mature structure.

Genes annotated directly (1):
- Osr1 (odd-skipped related transcription factor 1): involved in, ISS; ISO

Further genes annotated to more specific terms (5):
Acta2, Foxc2, Gpr4, Notch1, Pdgfb

Identifier: GO:0072143
Parent terms: is a cell development; part of mesangial cell differentiation
Child terms with annotated genes: glomerular mesangial cell development (5)
